Organism: Homo sapiens
Source: DisGeNET, all sources
Class: Disease or Syndrome

Score 0.3 or more (15):
TMEM67, CEP290, MKS1, CC2D2A, RPGRIP1L, TMEM231, B9D1, TCTN2, CSPP1, WDPCP, TMEM216, CEP55, RPGRIP1, B9D2, TMEM107

Score 0.1 to 0.3 (9):
- TXNDC15 (thioredoxin domain containing 15)
- LPO (lactoperoxidase)
- KIAA0586 (KIAA0586)
- TMEM138 (transmembrane protein 138)
- MARK4 (microtubule affinity regulating kinase 4)
- EXOC4 (exocyst complex component 4)
- TMEM237 (transmembrane protein 237)
- EXOC3L2 (exocyst complex component 3 like 2)
- EVC2 (EvC ciliary complex subunit 2)

Score below 0.1, mostly text-mined (2):
JBS, TCTN1

Disease: Meckel-Gruber syndrome
UMLS: C0265215
